Gene class: Blood coagulation
Species: Homo sapiens
Database: Human Protein Atlas

Genes (33):
- ADAMTS13 (ADAM metallopeptidase with thrombospondin type 1 motif 13)
- CPB2 (carboxypeptidase B2)
- F10 (coagulation factor X)
- F11 (coagulation factor XI)
- F12 (coagulation factor XII)
- F13A1 (coagulation factor XIII A chain)
- F13B (coagulation factor XIII B chain)
- F2 (coagulation factor II, thrombin)
- F3 (coagulation factor III, tissue factor)
- F5 (coagulation factor V)
- F7 (coagulation factor VII)
- F8 (coagulation factor VIII)
- F9 (coagulation factor IX)
- FGA (fibrinogen alpha chain)
- FGB (fibrinogen beta chain)
- FGG (fibrinogen gamma chain)
- GP6 (glycoprotein VI platelet)
- HRG (histidine rich glycoprotein)
- KLKB1 (kallikrein B1)
- KNG1 (kininogen 1)
- PLAU (plasminogen activator, urokinase)
- PLG (plasminogen)
- PROC (protein C, inactivator of coagulation factors Va and VIIIa)
- PROS1 (protein S)
- PROZ (protein Z, vitamin K dependent plasma glycoprotein)
- SERPINA1 (serpin family A member 1)
- SERPINA10 (serpin family A member 10)
- SERPINC1 (serpin family C member 1)
- SERPIND1 (serpin family D member 1)
- SERPING1 (serpin family G member 1)
- TFPI (tissue factor pathway inhibitor)
- TFPI2 (tissue factor pathway inhibitor 2)
- VWF (von Willebrand factor)
